Gene list: gingival cell line
Species: Homo sapiens
Database: Harmonizome dataset TISSUES Text-mining Tissue Protein Expression Evidence Scores
Set type: tissue
Association: protein-tissue associations from automated text-mining of biomedical literature
Measurement: association by text-mining

Genes (44):
CA9, MOAP1, ITGA11, IGHG1, HACD1, ONECUT3, CEMP1, CIP2A, ANXA5, MBD1, PHF20, PCSK9, PNMA1, HRK, CYP26B1, KIF5B, IL6, H2AX, SPP1, BDKRB2, MET, IL1A, HSP90AA1, PCNA, BIRC5,
TNF, FN1, MCM8, DIABLO, ITGB1, MMP9, SERPINH1, IBSP, IL1B, CYP1B1, BGLAP, CASP3, IDO1, PTGDS, PPIG, ALK, DNM2, BCL2L11, PTGS2
